CA46
Homo sapiens, Harmonizome dataset GDSC Cell Line Gene Expression Profiles

Set type: cell line
Association: gene-cell line associations by differential expression of gene across cell lines
Measurement: gene expression by microarray

High expression (406):
NSUN5P1, LHPP, RASGRP2, NEIL1, PMS2P3, BAZ2A, TFIP11, ACTL8, PMS2P1, FAM30A, FADS3, ZBTB48, EZH1, CTTNBP2NL, RASAL1, PVRIG, ADAM17, CLASRP, CD79B, TRA2A, NSUN5P2, ANKZF1, OR2J3, HRK, BLK,
RNF122, MAD1L1, FBXO41, DGKD, GGA1, USP7, POLM, MAP4K2, NADK, CBX7, PLA2G15, KLHL28, CLEC4M, DIS3, DOCK6, RBM5, CHMP7, N4BP3, PSD4, SMAD1, TCF3, COL4A3, NPAS1, CDK13, TENT2,
KDM6B, GOT2, PYHIN1, BACH2, POU2F1, DDX11, PRKRIP1, FCHO1, DENND4B, PMF1, SH2D3C, AMPD2, ADORA2A, TBC1D5, PCDH9, OGG1, SCN4A, ZNF767P, SMG7, MAPK8IP3, TCL6, FOXP1, BICD2, SMARCB1, MEN1,
VHL, ORC6, NFATC2IP, HTR3B, MFNG, PMS2P2, CLK2, KDM4B, H2BC15, CD19, MAG, KDM8, TRRAP, CEP250, CD37, ATXN2L, GPLD1, FBXO46, SCAF4, TAB1, ALDH5A1, QTRT1, PRDM2, FUBP1, VPREB1,
GGA2, RBM38, RHBDF2, TCL1A, RIPOR1, ATP4A, SETD1A, ANAPC2, MDH2, SPIB, LIMD2, IGKC, ZP4, USP19, TELO2, NUMA1, CPSF4, DOK3, RHOBTB2, RNF44, RELB, ELL, PPP2R3B, ASB13, LHB,
S1PR4, TNK2, SLC35E3, IGHM, DDX41, VPREB3, CYP46A1, CLDN15, BCL7A, ORAI2, CELF1, LRCH1, CD72, TRMT2A, CD52, GPER1, CTBP1, HPS4, GNG7, ST6GALNAC4, PPIL2, KRT36, HIP1R, CD81, LBR,
NIPA2, ZNF592, REXO2, TBC1D1, PLCL2, MRM3, EHD1, SLC2A6, RNASEH2B, MTMR10, POLR2J2, UPF1, KLHDC4, TONSL, FAABTP, CD79A, ALOX5, ZNF506, SND1, MEF2D, HIVEP2, FKSG49, YY1AP1, PBXIP1, SGCA,
TRANK1, DUSP22, RALGPS2, ZBTB5, ATP13A1, KCNN3, ELK4, KIR2DL2, PRKAR2B, FAM117A, SMARCA4, NELFA, MTMR1, SND1-IT1, TSC1, CIITA, SLC25A16, APBB2, SRRM2, DLEU1, SEMA4A, OGT, TERF2, H4C2, GMIP,
TIPRL, MCM3AP-AS1, FBXO11, DDX39A, RAG2, NYNRIN, SLC25A38, LONRF1, LARS1, FOXO1, KLRK1, SULT1A3, ALPK1, HOXC4, NOL12, SH2B1, F2RL2, VAMP1, SLC7A6, FOLR2, LARP4B, SF1, SLC2A5, GABRA1, MTMR7,
CYP2D6, TMCC2, LUC7L2, CD27, IFNAR2, NFATC1, GH2, CRY2, SPACA1, POLR1B, EPM2A, FANCA, ANP32B, SNRPA, CBFA2T3, RGS13, BTG2, NFATC4, SREBF2, MED25, FLJ11710, SAMD4B, DDX54, PLCG2, CIAO3,
INPP5B, DYM, NSUN5, RFX2, ARFGAP2, FBXL8, KLK3, BTK, EIF2AK3, MYBPC2, TAT, FOXL1, AICDA, CNNM3, PPFIBP2, IRF8, KYAT1, ESR2, HSD17B7, NACC1, SP2, SH3TC1, PIEZO1, CD180, ZNF500,
PLCG1, MEF2B, CLCA1, SCGB1D1, ZNF142, SRSF5, ATG4B, DKK4, SHANK1, ERICH1, FGD2, MXD3, SLC35D1, F9, RGS16, PPP3CC, MKRN1, SARDH, TOP3B, KHNYN, ROCK1, YTHDC1, DRD3, TRAPPC6A, TMEM160,
AP1G2, STAG3, GFOD1, CXCR5, HSPB1, DHTKD1, PAOX, PMPCA, SIT1, JRK, TGIF2, NEUROG2, TCL1B, TMEM131L, RPL36, AIP, LRRC32, PARP1, CNR1, PTPN18, LETM1, FCRL2, ARHGEF1, RPA1, P2RX5,
ZNF137P, SLC43A1, FAU, HMBOX1, CRYBB1, SNAPC4, NOL9, LUC7L, CSF2RB, SBF1, POU2AF1, TERF2IP, ELL3, OR10H2, CA1, KRT37, CYP2W1, UBE2J1, COX6A2, ABI1, VPS35, SUGP2, IRF2BP1, SGF29, LOC202181,
CACNB1, VGLL4, MASP2, KREMEN2, KAT2A, SPP2, PEX5, ZNF692, PAPOLG, LSS, NDST2, VAMP2, SNRNP70, FOXE3, JCHAIN, NUBP2, CXCR4, HDAC7, IGLL1, CLEC16A, RNF126, MYCBP2, PIDD1, MST1, LAPTM5,
SHOC2, KIR2DS3, CSK, MYBBP1A, ZHX2, MASP1, DOC2B, DDX17, PDE4A, TRIM27, OR2F2, IGFLR1, ARHGEF18, EHBP1L1, GCN1, PHACTR1, ATP5MC2, IL10RB, FSTL4, ARHGAP45, WDR59, NR1H2, ZNF107, CHERP, TAAR3P,
UBE2I, BIK, ST6GAL1, RAG1, MAK, MAP4K1

Low expression (218):
RRAGA, ZNF302, RNF11, PEPD, SLC25A24, KDM5B, PLSCR1, TM9SF2, BTBD3, TMEM106B, GLO1, ASAP1, TBC1D15, HEBP2, CYP20A1, FTH1, MUM1, SYNJ2, GRB10, MAPK14, LRP12, BMPR2, PJA1, CSTF2, MOSPD1,
FTH1P5, DUSP6, PGRMC1, NBL1, SNX24, MRPS15, CTBP2, HEXB, CDC50A, SRC, BMAL1, CDC42BPA, CLCN5, KLHL26, CNIH4, XRCC5, ACVR2A, DYNC1I2, SENP2, ANXA4, CRY1, FNBP1L, IL17RC, UFD1, PSMD12,
DHX57, PELO, NOCT, PKD2, PHACTR4, NRIP3, VPS54, NETO2, PTPRK, ADNP2, CLIP1, ZMYND11, ICMT, PIK3R2, TBC1D8, CNN3, NCS1, TCEAL9, CPD, VEZF1, EIF4G3, VWA5A, TPM4, AGT, RETSAT,
UNC50, MFAP3L, HOXD11, CNOT6, SLC35B1, BCL2L2, ITPRID2, SASH1, NAB2, SNRPC, RAB11FIP5, STAT1, ARHGEF11, ZNF32, TBC1D9, ADGRG6, PLXNA1, SNX9, SERPINI2, ACOX1, ADORA2B, TENT5A, ENPEP, EPB41L1, RCN2,
AGGF1, UEVLD, DHCR24, LTBR, PIK3C3, ARL4C, CLTC, NFE2L2, CCDC47, ZYX, ZNF180, DNTTIP2, CD58, CLIP4, PAM, TIMP1, POLR2K, DMXL2, KLF9, VTI1B, FBXO28, OR7E156P, RFPL1S, TRIM44, DCLRE1A,
YIPF6, ZNF280A, IGF2BP2, PPP4R4, ATP5PD, CCNJL, H1-0, SFXN3, RIN2, SERPINE2, NEK11, KRABD4, TMEM121, SRPX2, CSNK1A1, KPNA4, ADAMTS20, PARD3, SS18L1, PLEKHG6, SLC30A5, MAPK6, MINPP1, PIGK, NDFIP1,
MAP3K20, ZMIZ1, LRRC42, COX7B, RTN4, SIRPA, PDGFA, PLOD2, REEP5, PPP1R26, ZMPSTE24, PRRG1, H3-3B, PSMA7, SNAI2, COPB2, ACTN1, ITGA6, YES1, STK3, C1QL1, TIMM23, KDELR2, CTSK, CLU,
RIGI, SLC1A2, SUOX, PSMD14, TPBG, S100A6, ORC4, VCP, ST3GAL4, CUL7, CAMK2N1, NCAM1, GAS2L1, SDHD, GALK2, PSMB7, SIRPB1, TRIP4, IFT70A, WSB2, NCKAP1, OASL, ORMDL2, NDRG1, KCTD20,
FBXL6, GNAI1, PSG1, SYNC, RAB4A, CYBB, OPTN, NKX3-2, EXT2, CBR1, CHMP5, GOLM1, LUZP1, VPS45, SMOX, SPHAR, RIC8B, MSX1
